GO term: mRNA branch site recognition
Species: Rattus norvegicus
Database: Gene Ontology annotations
Description: Recognition of the pre-mRNA branch site sequence by components of the assembling spliceosome.
Identifier: GO:0000348
Synonyms: nuclear mRNA branch site recognition
Parent terms: is a protein-RNA complex assembly; part of spliceosomal complex assembly
Aspect: biological process
Evidence codes: IEA electronic annotation

Genes annotated directly: involved in, IEA (57):
LOC120093465 LOC120094026 LOC120094493 LOC120094516 LOC120094536 LOC120094955 LOC120094956 LOC120094957 LOC120094958 LOC120094959 LOC120095476 LOC120095477 LOC120095478 LOC120095479 LOC120095480 LOC120095481 LOC120095487 LOC120095545 LOC120096083 LOC120096403 LOC120096842 LOC120096844 LOC120097267 LOC120097284 LOC120097285
LOC120097607 LOC120097991 LOC120098018 LOC120098024 LOC120098415 LOC120099032 LOC120099075 LOC120099513 LOC120099529 LOC120099533 LOC120100289 LOC120100443 LOC120101398 LOC120102100 LOC120102106 LOC120102107 LOC120102117 LOC120102750 LOC120102751 LOC120102752 LOC120102753 LOC120103289 Rnu12 Rnu12-2l Rnu2-62
Rnu2-63 Rnu2-64 U2 U2l1 U2l3 U2l6 U2l7
